Organism: Rattus norvegicus
Source: miEAA, GO Annotations indirect mature

microRNAs (2):
rno-miR-24-3p, rno-miR-350

microRNA set: mitogen-activated protein kinase p38 binding (GO:0048273)
